Organism: Homo sapiens
Source: Gene Ontology annotations
Aspect: biological process
Evidence codes: IEA electronic annotation; ISS sequence or structural similarity

Genes annotated directly (2):
- NRP1 (neuropilin 1): involved in, ISS; IEA
- VEGFA (vascular endothelial growth factor A): involved in, ISS; IEA

Further genes annotated to more specific terms (3):
LHX1 DAB1 RELN

GO term: motor neuron migration
The orderly movement of a motor neuron from one site to another. A motor neuron is an efferent neuron that passes from the central nervous system or a ganglion toward or to a muscle and conducts an impulse that causes movement.
Identifier: GO:0097475
Parent terms: is a neuron migration
Child terms with annotated genes: spinal cord motor neuron migration (3)
